BARDET-BIEDL SYNDROME
Homo sapiens, Enrichr library ClinVar 2025

Set type: genes associated with a disease
Resource: https://www.ncbi.nlm.nih.gov/clinvar/

Genes (33):
ALMS1 ARL6 BBIP1 BBS1 BBS10 BBS12 BBS2 BBS4 BBS5 BBS7 BBS9 CCDC28B CEP290 IFT172 IFT27 IFT57 IFT74 IMPG2 LZTFL1 MKKS MKS1 NF1 NPHP1 NPHP4 OSBPL8
SDCCAG8 TMEM67 TRIM32 TTC21B TTC8 USH2A WDPCP WDR19
